Compound: latanoprost
Species: Homo sapiens
Database: DSigDB
Evidence: text mining of abstracts

Genes named with it (7):
- BAK1 (BCL2 antagonist/killer 1): PMID 22929154, 23150620, 21999224, 24919410, 22473057, 21750606
- EDN1 (endothelin 1): PMID 20868682, 20868682, 22786902, 21501081, 21501081, 21405953
- IL6 (interleukin 6): PMID 24212838, 24212838, 22605930, 20803986, 20803986
- MINDY3 (MINDY lysine 48 deubiquitinase 3): PMID 20556196, 22191414, 20819599, 22419858, 23846765, 21751744
- PLXNA3 (plexin A3): PMID 20874498, 20505839, 21119099, 21751744, 25032794
- RHO (rhodopsin): PMID 20505841, 20813123, 20019365, 20206241, 23097611, 22599582
- TRAPPC9 (trafficking protein particle complex subunit 9): PMID 23150620, 23620425, 21419213, 20671272, 22913871
